Structure: R4AR
Species: Caenorhabditis elegans
Database: WormBase anatomy annotations
Description: Post-embryonic cell of pedigree V6R.pppapaaa, male sensory rays, neuron, striated rootlet.
Identifier: WBbt:0004029
Synonyms: V6R.pppapaaa
Parent terms: is a post-embryonic cell; is a R4A; part of ray 4 right

Genes expressed here (35):
- arl-13 (ADP-ribosylation factor-like protein 13B): WBPaper00024444
- arl-6 (ADP-ribosylation factor-like protein 6): WBPaper00024444
- bas-1 (Aromatic-L-amino-acid decarboxylase): uncertain, WBPaper00024422
- bbs-5 (BBSome complex member bbs-5): WBPaper00013451
- ceh-13 (Homeobox protein ceh-13): WBPaper00005911
- che-13 (Intraflagellar transport protein che-13): WBPaper00005786
- che-2 (WD_REPEATS_REGION domain-containing protein): WBPaper00003761
- chn-1 (E3 ubiquitin-protein ligase CHIP): uncertain, WBPaper00006537
- cho-1 (High-affinity choline transporter 1): WBPaper00049020
- crim-1 (Cysteine-rich motor neuron 1 protein;Cysteine-rich motor neuron 1 protein-like): WBPaper00031016
- dmd-3 (Doublesex- and mab-3-related transcription factor dmd-3): WBPaper00031953
- eat-20 (Abnormal pharyngeal pumping eat-20): WBPaper00003907
- eff-1 (Protein kinase domain-containing protein): uncertain, WBPaper00005122
- egl-2 (Potassium voltage-gated channel protein eag): uncertain, WBPaper00003771
- flp-11 (SPLDEEDFAPESPLQ-amide): uncertain, WBPaper00006506; WBPaper00024197
- flp-12 (FMRF-Like Peptide): uncertain, WBPaper00024197
- hsp-43 (SHSP domain-containing protein): uncertain, WBPaper00004387
- ida-1 (Receptor-type tyrosine-protein phosphatase-like ida-1): WBPaper00004433
- ins-2 (putative insulin-like peptide beta-type 2): WBPaper00004623
- ldb-1 (LIM domain-binding protein 1;LIM interaction domain-containing protein): WBPaper00004360
- lov-1 (Location of vulva defective 1): WBPaper00003680
- mab-20 (Semaphorin-2A): WBPaper00003939
- mab-21 (Protein male abnormal 21): WBPaper00004801
- mab-23 (DM domain-containing protein mab-23): WBPaper00005463
- mab-3 (Protein male abnormal 3): WBPaper00004324
- mec-6 (Mechanosensory abnormality protein 6): WBPaper00005591
- nhr-22 (Nuclear hormone receptor family member nhr-22): uncertain, WBPaper00006194
- osm-5 (Intraflagellar transport protein 88 homolog): WBPaper00004603
- pkd-2 (Polycystin-2): WBPaper00003680; WBPaper00004854; WBPaper00031505
- rcan-1 (Calcipressin-like protein): uncertain, WBPaper00005829
- sop-3 (Mediator complex subunit 1;Mediator of RNA polymerase II transcription subunit 1.1): WBPaper00004616
- unc-103 (Cyclic nucleotide-binding domain-containing protein;Potassium voltage-gated channel unc-103): uncertain, WBPaper00027020
- unc-130 (Forkhead box protein unc-130): WBPaper00004380
- unc-17 (Vesicular acetylcholine transporter unc-17): WBPaper00049020
- unc-18 (Acetylcholine regulator unc-18): uncertain, WBPaper00028400

Genes expressed here: WBPaper00024175 (4):
- bbs-8 (Tetratricopeptide repeat protein 8)
- bbs-2 (BBSome complex member bbs-2)
- osm-12 (BBSome complex member bbs-7)
- bbs-1 (BBSome complex member BBS1)

Genes expressed here: uncertain, WBPaper00013489 (13):
- tbb-4 (Tubulin beta-4 chain)
- ceh-48 (One cut domain family member)
- aptf-4 (Transcription factor aptf-4)
- cwp-1 (uncharacterized protein)
- egl-46 (Transcription factor egl-46)
- twk-9 (Potassium channel domain-containing protein;TWiK family of potassium channels protein 9)
- cwp-3 (Coexpressed With Polycystins)
- ces-2 (Transcription factor ces-2)
- srw-140 (G-protein coupled receptors family 1 profile domain-containing protein)
- AH6.3 (uncharacterized protein)
- cwp-4 (Coexpressed With Polycystins)
- hlh-10 (Helix-loop-helix protein 10)
- cwp-2 (uncharacterized protein)
